regulation of sprouting angiogenesis
Gallus gallus, Gene Ontology annotations

Any process that modulates the frequency, rate or extent of sprouting angiogenesis.

Identifier: GO:1903670
Parent terms: is a regulation of angiogenesis
Regulates: regulates sprouting angiogenesis
Child terms with annotated genes: negative regulation of sprouting angiogenesis (6); positive regulation of sprouting angiogenesis (13)
Aspect: biological process
Evidence codes: IBA biological aspect of ancestor; IEA electronic annotation; ISS sequence or structural similarity

Genes annotated directly (4):
- GLUL (glutamate-ammonia ligase): involved in, IEA
- PPP1R16B (protein phosphatase 1 regulatory subunit 16B): involved in, IBA
- RHOJ (ras homolog family member J): involved in, IEA
- TSPAN18 (tetraspanin 18): involved in, ISS

Further genes annotated to more specific terms (19):
- A0A8V0YHD2
- A0A8V0ZCF9
- A0A8V0ZI40
- CLIC3 (chloride intracellular channel 3)
- CREB3L1 (cAMP responsive element binding protein 3 like 1)
- DLL1 (delta like canonical Notch ligand 1)
- DSG2 (desmoglein 2)
- E2F2 (E2F transcription factor 2)
- EPN2 (epsin 2)
- IL10 (interleukin 10)
- JAK1 (Janus kinase 1)
- JCAD (junctional cadherin 5 associated)
- JMJD8 (jumonji domain containing 8)
- PKLR (pyruvate kinase, liver and RBC)
- S100A1 (S100 calcium binding protein A1)
- SEMA6A (semaphorin 6A)
- TGM2 (transglutaminase 2)
- THBS1 (thrombospondin 1)
- TNN (tenascin N)
